Cell type: Cancer cell, Cerebrospinal fluid, Brain cancer
Species: Homo sapiens
Database: CellMarker 2.0
Cell Ontology: CL:0001064
Papers: Cancer cells deploy lipocalin-2 to collect limiting iron in leptomeningeal metastasis. Science (New York, N.Y.) 2020 (PMID 32675368)
Tissue: Cerebrospinal fluid
Condition: Brain cancer

Marker genes (2):
- LCN2 (lipocalin 2): experiment (PMID 32675368)
- SLC22A17 (solute carrier family 22 member 17): experiment (PMID 32675368)
